Organism: Homo sapiens
Source: miEAA, GO Annotations indirect mature

microRNAs (222):
hsa-let-7a-5p hsa-let-7b-5p hsa-let-7f-5p hsa-miR-10a-5p hsa-miR-10b-5p hsa-miR-1207-5p hsa-miR-1226-3p hsa-miR-1226-5p hsa-miR-1227-3p hsa-miR-124-3p hsa-miR-1245b-3p hsa-miR-1256 hsa-miR-125b-5p hsa-miR-1277-5p hsa-miR-128-3p hsa-miR-129-1-3p hsa-miR-129-2-3p hsa-miR-1293 hsa-miR-1295a hsa-miR-1301-3p hsa-miR-1343-3p hsa-miR-1343-5p hsa-miR-137-3p hsa-miR-140-5p hsa-miR-149-5p
hsa-miR-16-5p hsa-miR-17-3p hsa-miR-17-5p hsa-miR-181a-5p hsa-miR-183-5p hsa-miR-185-5p hsa-miR-18a-3p hsa-miR-190a-3p hsa-miR-1914-3p hsa-miR-193b-3p hsa-miR-1976 hsa-miR-200b-3p hsa-miR-200c-3p hsa-miR-20a-5p hsa-miR-210-5p hsa-miR-221-3p hsa-miR-221-5p hsa-miR-222-3p hsa-miR-24-1-5p hsa-miR-24-2-5p hsa-miR-2467-3p hsa-miR-25-3p hsa-miR-26a-5p hsa-miR-26b-5p hsa-miR-28-5p
hsa-miR-296-3p hsa-miR-3074-5p hsa-miR-30a-5p hsa-miR-30b-5p hsa-miR-30c-5p hsa-miR-30d-5p hsa-miR-30e-5p hsa-miR-3124-3p hsa-miR-3139 hsa-miR-3144-5p hsa-miR-3147 hsa-miR-3150b-3p hsa-miR-3158-5p hsa-miR-3163 hsa-miR-3184-5p hsa-miR-3191-3p hsa-miR-32-5p hsa-miR-328-3p hsa-miR-335-5p hsa-miR-34a-5p hsa-miR-34c-5p hsa-miR-3609 hsa-miR-3611 hsa-miR-3616-5p hsa-miR-363-3p
hsa-miR-3661 hsa-miR-367-3p hsa-miR-3678-3p hsa-miR-3684 hsa-miR-374a-5p hsa-miR-3924 hsa-miR-3973 hsa-miR-410-3p hsa-miR-423-3p hsa-miR-423-5p hsa-miR-425-3p hsa-miR-4252 hsa-miR-4278 hsa-miR-429 hsa-miR-4290 hsa-miR-4307 hsa-miR-4422 hsa-miR-4436b-3p hsa-miR-4446-3p hsa-miR-4446-5p hsa-miR-4490 hsa-miR-4495 hsa-miR-449a hsa-miR-449b-5p hsa-miR-449c-3p
hsa-miR-4537 hsa-miR-4632-5p hsa-miR-4635 hsa-miR-4651 hsa-miR-4652-5p hsa-miR-4661-5p hsa-miR-4667-3p hsa-miR-4687-5p hsa-miR-4689 hsa-miR-4699-5p hsa-miR-4705 hsa-miR-4716-3p hsa-miR-4720-5p hsa-miR-4722-5p hsa-miR-4723-5p hsa-miR-4763-3p hsa-miR-4765 hsa-miR-4784 hsa-miR-4795-5p hsa-miR-4799-3p hsa-miR-484 hsa-miR-485-5p hsa-miR-488-5p hsa-miR-491-5p hsa-miR-5011-5p
hsa-miR-503-5p hsa-miR-5047 hsa-miR-5193 hsa-miR-5194 hsa-miR-520g-3p hsa-miR-520h hsa-miR-539-5p hsa-miR-548a-3p hsa-miR-548ah-5p hsa-miR-548ar-3p hsa-miR-548az-3p hsa-miR-548c-3p hsa-miR-548e-3p hsa-miR-548e-5p hsa-miR-548f-3p hsa-miR-5582-3p hsa-miR-5586-3p hsa-miR-5588-5p hsa-miR-561-3p hsa-miR-5698 hsa-miR-570-3p hsa-miR-573 hsa-miR-580-3p hsa-miR-606 hsa-miR-608
hsa-miR-6081 hsa-miR-6132 hsa-miR-615-3p hsa-miR-6165 hsa-miR-617 hsa-miR-631 hsa-miR-642a-5p hsa-miR-6499-3p hsa-miR-6505-3p hsa-miR-655-5p hsa-miR-6721-5p hsa-miR-6734-5p hsa-miR-6735-5p hsa-miR-6738-5p hsa-miR-6740-3p hsa-miR-6753-5p hsa-miR-6756-5p hsa-miR-6766-5p hsa-miR-6779-3p hsa-miR-6782-5p hsa-miR-6783-3p hsa-miR-6789-5p hsa-miR-6794-5p hsa-miR-6810-5p hsa-miR-6817-3p
hsa-miR-6819-3p hsa-miR-6823-5p hsa-miR-6824-5p hsa-miR-6829-5p hsa-miR-6830-3p hsa-miR-6834-5p hsa-miR-6835-3p hsa-miR-6836-5p hsa-miR-6858-5p hsa-miR-6860 hsa-miR-6870-5p hsa-miR-6873-3p hsa-miR-6877-3p hsa-miR-6879-5p hsa-miR-6884-5p hsa-miR-6894-3p hsa-miR-6895-3p hsa-miR-7-1-3p hsa-miR-7-2-3p hsa-miR-7-5p hsa-miR-708-5p hsa-miR-7110-3p hsa-miR-7111-5p hsa-miR-7112-5p hsa-miR-7152-5p
hsa-miR-7156-3p hsa-miR-744-5p hsa-miR-759 hsa-miR-760 hsa-miR-765 hsa-miR-7843-5p hsa-miR-7844-5p hsa-miR-7976 hsa-miR-8062 hsa-miR-8063 hsa-miR-8073 hsa-miR-8088 hsa-miR-874-5p hsa-miR-877-3p hsa-miR-877-5p hsa-miR-888-3p hsa-miR-92a-2-5p hsa-miR-92a-3p hsa-miR-92b-3p hsa-miR-92b-5p hsa-miR-936 hsa-miR-939-5p

microRNA set: translation activator activity (GO:0008494)
